Organism: Gallus gallus
Source: miEAA, miRBase Seed family mature

microRNAs (1):
- gga-miR-27b-5p

microRNA set: GAGCUUA
